RBAK (RB associated KRAB zinc finger)
Homo sapiens, ChEA3 tissue library, lung

Content: genes co-expressed with the factor in samples of this tissue

Co-expressed genes (300):
TASOR2, MED13, NUFIP2, ICE1, TPR, CDK13, RIF1, RANBP2, ZNF510, SP3, ZC3H11A, UBR3, RBM12B, PRR14L, ZBTB41, SNX13, USP34, PHF14, NF1, CAMSAP2, USP24, GTF2I, AHCTF1, U2SURP, CEP350,
SCAF8, RLIM, PLEKHA8, DICER1, RALGAPB, CHD8, MIB1, ZNF507, ZBED6, FGD6, ATG2B, CEP290, PIK3C2A, LIG3, RNF169, HEATR1, PPP4R3A, GOLGB1, MDN1, BIRC6, ALMS1, MGA, TRIP12, ARHGAP12, UBR5,
PDS5A, CHD6, ZMYM4, PRRC2C, ECPAS, MFN1, VPS54, CNOT1, INTS2, SELENOI, XPO1, BDP1, LRP6, DIP2B, MTX3, CPLANE1, KIAA0753, NSD1, STRN, CLTC, BAZ1B, ZNF248, ARFGEF2, DLG1, USP9X,
BPTF, HUWE1, SMC6, SOCS4, SMC4, SMG1, CLOCK, ZNF12, ZMYM2, RFX7, FBXO30, GOLGA4, ANKIB1, RBM27, CRYBG3, GTF3C3, NUP160, ANKRD17, ZNF678, ANAPC1, TOP2B, HNRNPU, ZZZ3, NUP133, ZNF146,
DHX9, PIKFYVE, LTN1, RB1CC1, FAN1, SUCO, RBM12, KDM5B, DMXL1, LPGAT1, RAD50, FUBP1, ARHGAP5, TCF20, AFF4, PAXBP1, MED14, MKLN1, KNTC1, MYSM1, PURB, TARBP1, FEM1B, ETAA1, SPAG9,
ATR, PTBP3, ZFP62, QSER1, EDEM3, JADE3, MED13L, ZNF514, RBM26, WDFY3, SRSF1, SMAD5, ELK4, RAB3GAP2, CCNT2, ASH1L, ZNF782, ERBIN, ATRX, ENAH, CREBZF, ZNF254, BTAF1, ARFGEF1, ZNF417,
UGGT1, ITGAV, SETD5, VPS13A, TRRAP, MON2, RPS6KC1, TLK2, PPP4R2, TASOR, CDK12, TCERG1, PRPF3, SMARCAD1, BRWD3, LARP4, MFAP3, ASPM, YES1, DIDO1, PANK3, BCLAF1, TTC3, XPO4, HECTD1,
IPO7, LMBRD2, GXYLT1, ATRN, MTOR, DST, PSME4, KLHDC10, ZNF460, ERCC6, FAM199X, CCDC14, CHD9, CEP95, NRIP1, PRP4K, KIF1B, PSMD10P1, BLTP2, POLA1, TRIP11, ENTPD7, ZBTB33, SETD2, MIA3,
CTPS2, IDE, KMT2C, GEN1, MAP4K3, ZFYVE16, CENPF, ZNF84, SP1, ZKSCAN8, TRPM7, TNKS, AVL9, MATR3, ZFX, UBN2, RPRD1A, ALS2, CHML, HSPD1P11, MIER3, CDC42BPA, DNAJC13, ERCC6L2, TOPBP1,
CEP295, NR2C2, TULP4, YTHDC2, NIPBL, UHMK1, PKN2, KRIT1, FAM169A, GOPC, ADNP2, SOS1, SF3B1, NUP205, PPP1R9A, UBA6, ASXL2, FRS2, URI1, TRA2B, KPNA4, FNDC3B, DOCK1, CASK, FAT1,
ZNF112, TMTC3, BOD1L1, KCTD3, PHF3, ANKRD26, VEZT, CLDN20, NUP153, ZNF107, UBE3A, CKAP5, DOP1A, CAND1, DYNC1H1, RP11-568G11.4, NHS, PKP4, TMEM131, PHIP, MTR, PRKCI, ANKRD36, TNRC6A, PCM1,
FBXO28, BRWD1, CAPRIN1, SPICE1, TOMM70, ACACA, NAA25, PTPDC1, ZBTB5, KTN1, ZNF195, NCOA3, G3BP1, CANX, SLF2, GTF2A1, TET3, CEP192, FAR1, EPRS1, WRN, NBPF20, TGS1, ROCK2, DHX36
